# HNF4A (hepatocyte nuclear factor 4 alpha) (part 4 of 8)

Organism: Homo sapiens
Source: GTRD 20.06
Method: at least one ChIP-seq meta-cluster of the factor in the promoter, -1000 to +100 bp from the transcription start site

Bound genes, continued:
ENSG00000258805, ENSG00000258881, ENSG00000258887, ENSG00000258897, ENSG00000258924, ENSG00000258941, ENSG00000258957, ENSG00000258967, ENSG00000258968, ENSG00000258973, ENSG00000258982, ENSG00000258999, ENSG00000259003, ENSG00000259053, ENSG00000259054, ENSG00000259059, ENSG00000259060, ENSG00000259066, ENSG00000259068, ENSG00000259080, ENSG00000259088, ENSG00000259098, ENSG00000259115, ENSG00000259121, ENSG00000259130,
ENSG00000259132, ENSG00000259140, ENSG00000259164, ENSG00000259171, ENSG00000259195, ENSG00000259205, ENSG00000259215, ENSG00000259235, ENSG00000259239, ENSG00000259242, ENSG00000259251, ENSG00000259265, ENSG00000259270, ENSG00000259275, ENSG00000259287, ENSG00000259288, ENSG00000259296, ENSG00000259316, ENSG00000259319, ENSG00000259320, ENSG00000259334, ENSG00000259342, ENSG00000259347, ENSG00000259349, ENSG00000259354,
ENSG00000259370, ENSG00000259374, ENSG00000259375, ENSG00000259380, ENSG00000259409, ENSG00000259416, ENSG00000259418, ENSG00000259424, ENSG00000259459, ENSG00000259466, ENSG00000259467, ENSG00000259474, ENSG00000259477, ENSG00000259498, ENSG00000259522, ENSG00000259544, ENSG00000259557, ENSG00000259573, ENSG00000259577, ENSG00000259579, ENSG00000259595, ENSG00000259637, ENSG00000259641, ENSG00000259669, ENSG00000259670,
ENSG00000259685, ENSG00000259687, ENSG00000259692, ENSG00000259699, ENSG00000259702, ENSG00000259707, ENSG00000259709, ENSG00000259720, ENSG00000259738, ENSG00000259753, ENSG00000259784, ENSG00000259786, ENSG00000259788, ENSG00000259815, ENSG00000259826, ENSG00000259827, ENSG00000259856, ENSG00000259867, ENSG00000259900, ENSG00000259910, ENSG00000259923, ENSG00000259943, ENSG00000260000, ENSG00000260007, ENSG00000260018,
ENSG00000260031, ENSG00000260057, ENSG00000260093, ENSG00000260101, ENSG00000260113, ENSG00000260148, ENSG00000260156, ENSG00000260170, ENSG00000260173, ENSG00000260174, ENSG00000260188, ENSG00000260209, ENSG00000260213, ENSG00000260233, ENSG00000260235, ENSG00000260249, ENSG00000260274, ENSG00000260281, ENSG00000260285, ENSG00000260328, ENSG00000260338, ENSG00000260342, ENSG00000260352, ENSG00000260375, ENSG00000260395,
ENSG00000260404, ENSG00000260420, ENSG00000260430, ENSG00000260443, ENSG00000260455, ENSG00000260475, ENSG00000260493, ENSG00000260498, ENSG00000260519, ENSG00000260526, ENSG00000260537, ENSG00000260549, ENSG00000260565, ENSG00000260572, ENSG00000260608, ENSG00000260624, ENSG00000260641, ENSG00000260657, ENSG00000260669, ENSG00000260678, ENSG00000260714, ENSG00000260729, ENSG00000260735, ENSG00000260742, ENSG00000260764,
ENSG00000260774, ENSG00000260778, ENSG00000260782, ENSG00000260797, ENSG00000260803, ENSG00000260806, ENSG00000260851, ENSG00000260870, ENSG00000260874, ENSG00000260892, ENSG00000260899, ENSG00000260914, ENSG00000260927, ENSG00000260944, ENSG00000260976, ENSG00000260992, ENSG00000261002, ENSG00000261029, ENSG00000261054, ENSG00000261067, ENSG00000261071, ENSG00000261094, ENSG00000261130, ENSG00000261147, ENSG00000261202,
ENSG00000261215, ENSG00000261220, ENSG00000261227, ENSG00000261235, ENSG00000261242, ENSG00000261295, ENSG00000261303, ENSG00000261313, ENSG00000261348, ENSG00000261420, ENSG00000261423, ENSG00000261427, ENSG00000261431, ENSG00000261437, ENSG00000261439, ENSG00000261459, ENSG00000261471, ENSG00000261485, ENSG00000261487, ENSG00000261514, ENSG00000261522, ENSG00000261548, ENSG00000261553, ENSG00000261574, ENSG00000261575,
ENSG00000261580, ENSG00000261595, ENSG00000261606, ENSG00000261611, ENSG00000261691, ENSG00000261717, ENSG00000261725, ENSG00000261759, ENSG00000261761, ENSG00000261804, ENSG00000261832, ENSG00000261863, ENSG00000261864, ENSG00000261884, ENSG00000261886, ENSG00000262001, ENSG00000262099, ENSG00000262141, ENSG00000262294, ENSG00000262302, ENSG00000262304, ENSG00000262333, ENSG00000262352, ENSG00000262408, ENSG00000262445,
ENSG00000262481, ENSG00000262560, ENSG00000262583, ENSG00000262587, ENSG00000262633, ENSG00000262660, ENSG00000262681, ENSG00000262728, ENSG00000262772, ENSG00000262801, ENSG00000262831, ENSG00000262879, ENSG00000263020, ENSG00000263063, ENSG00000263082, ENSG00000263096, ENSG00000263154, ENSG00000263199, ENSG00000263212, ENSG00000263219, ENSG00000263293, ENSG00000263307, ENSG00000263312, ENSG00000263345, ENSG00000263368,
ENSG00000263370, ENSG00000263604, ENSG00000263620, ENSG00000263682, ENSG00000263809, ENSG00000263884, ENSG00000263917, ENSG00000263934, ENSG00000263963, ENSG00000264057, ENSG00000264058, ENSG00000264066, ENSG00000264070, ENSG00000264093, ENSG00000264138, ENSG00000264176, ENSG00000264187, ENSG00000264289, ENSG00000264300, ENSG00000264404, ENSG00000264443, ENSG00000264444, ENSG00000264488, ENSG00000264527, ENSG00000264538,
ENSG00000264545, ENSG00000264575, ENSG00000264630, ENSG00000264668, ENSG00000264772, ENSG00000264914, ENSG00000264920, ENSG00000265008, ENSG00000265028, ENSG00000265061, ENSG00000265136, ENSG00000265168, ENSG00000265257, ENSG00000265293, ENSG00000265316, ENSG00000265342, ENSG00000265451, ENSG00000265758, ENSG00000265798, ENSG00000265799, ENSG00000265818, ENSG00000265888, ENSG00000265907, ENSG00000266003, ENSG00000266036,
ENSG00000266050, ENSG00000266086, ENSG00000266149, ENSG00000266202, ENSG00000266256, ENSG00000266302, ENSG00000266304, ENSG00000266397, ENSG00000266473, ENSG00000266501, ENSG00000266575, ENSG00000266673, ENSG00000266786, ENSG00000266824, ENSG00000266844, ENSG00000266858, ENSG00000266904, ENSG00000266910, ENSG00000266913, ENSG00000266929, ENSG00000266933, ENSG00000266955, ENSG00000266959, ENSG00000266969, ENSG00000266973,
ENSG00000266997, ENSG00000267001, ENSG00000267002, ENSG00000267022, ENSG00000267036, ENSG00000267047, ENSG00000267059, ENSG00000267084, ENSG00000267097, ENSG00000267110, ENSG00000267120, ENSG00000267140, ENSG00000267144, ENSG00000267147, ENSG00000267166, ENSG00000267173, ENSG00000267174, ENSG00000267179, ENSG00000267185, ENSG00000267188, ENSG00000267191, ENSG00000267228, ENSG00000267239, ENSG00000267261, ENSG00000267264,
ENSG00000267265, ENSG00000267268, ENSG00000267278, ENSG00000267280, ENSG00000267282, ENSG00000267312, ENSG00000267314, ENSG00000267315, ENSG00000267321, ENSG00000267322, ENSG00000267332, ENSG00000267334, ENSG00000267335, ENSG00000267340, ENSG00000267360, ENSG00000267375, ENSG00000267376, ENSG00000267385, ENSG00000267395, ENSG00000267396, ENSG00000267416, ENSG00000267422, ENSG00000267432, ENSG00000267446, ENSG00000267452,
ENSG00000267475, ENSG00000267477, ENSG00000267507, ENSG00000267517, ENSG00000267518, ENSG00000267519, ENSG00000267530, ENSG00000267532, ENSG00000267533, ENSG00000267552, ENSG00000267561, ENSG00000267581, ENSG00000267591, ENSG00000267592, ENSG00000267594, ENSG00000267598, ENSG00000267629, ENSG00000267634, ENSG00000267653, ENSG00000267658, ENSG00000267676, ENSG00000267692, ENSG00000267699, ENSG00000267737, ENSG00000267740,
ENSG00000267750, ENSG00000267751, ENSG00000267764, ENSG00000267827, ENSG00000267852, ENSG00000267858, ENSG00000267881, ENSG00000267905, ENSG00000267952, ENSG00000267986, ENSG00000268061, ENSG00000268107, ENSG00000268133, ENSG00000268163, ENSG00000268173, ENSG00000268186, ENSG00000268230, ENSG00000268243, ENSG00000268266, ENSG00000268364, ENSG00000268400, ENSG00000268401, ENSG00000268510, ENSG00000268643, ENSG00000268744,
ENSG00000268750, ENSG00000268784, ENSG00000268790, ENSG00000268849, ENSG00000268858, ENSG00000268870, ENSG00000268884, ENSG00000268889, ENSG00000268975, ENSG00000269019, ENSG00000269026, ENSG00000269038, ENSG00000269054, ENSG00000269095, ENSG00000269107, ENSG00000269139, ENSG00000269145, ENSG00000269181, ENSG00000269188, ENSG00000269303, ENSG00000269307, ENSG00000269352, ENSG00000269388, ENSG00000269473, ENSG00000269476,
ENSG00000269514, ENSG00000269516, ENSG00000269533, ENSG00000269580, ENSG00000269590, ENSG00000269637, ENSG00000269646, ENSG00000269680, ENSG00000269711, ENSG00000269721, ENSG00000269749, ENSG00000269755, ENSG00000269761, ENSG00000269806, ENSG00000269837, ENSG00000269859, ENSG00000269921, ENSG00000269954, ENSG00000269961, ENSG00000269968, ENSG00000270024, ENSG00000270069, ENSG00000270136, ENSG00000270149, ENSG00000270177,
ENSG00000270236, ENSG00000270243, ENSG00000270244, ENSG00000270249, ENSG00000270269, ENSG00000270282, ENSG00000270299, ENSG00000270316, ENSG00000270322, ENSG00000270332, ENSG00000270344, ENSG00000270347, ENSG00000270419, ENSG00000270435, ENSG00000270504, ENSG00000270512, ENSG00000270541, ENSG00000270562, ENSG00000270604, ENSG00000270607, ENSG00000270632, ENSG00000270673, ENSG00000270681, ENSG00000270688, ENSG00000270694,
ENSG00000270705, ENSG00000270711, ENSG00000270761, ENSG00000270775, ENSG00000270778, ENSG00000270788, ENSG00000270798, ENSG00000270808, ENSG00000270868, ENSG00000270876, ENSG00000270889, ENSG00000270954, ENSG00000270982, ENSG00000270993, ENSG00000271002, ENSG00000271022, ENSG00000271040, ENSG00000271049, ENSG00000271086, ENSG00000271099, ENSG00000271109, ENSG00000271119, ENSG00000271200, ENSG00000271232, ENSG00000271238,
ENSG00000271253, ENSG00000271284, ENSG00000271335, ENSG00000271343, ENSG00000271361, ENSG00000271380, ENSG00000271399, ENSG00000271430, ENSG00000271443, ENSG00000271483, ENSG00000271495, ENSG00000271500, ENSG00000271536, ENSG00000271538, ENSG00000271573, ENSG00000271576, ENSG00000271581, ENSG00000271616, ENSG00000271698, ENSG00000271714, ENSG00000271741, ENSG00000271784, ENSG00000271849, ENSG00000271853, ENSG00000271855,
ENSG00000271857, ENSG00000271888, ENSG00000271890, ENSG00000271918, ENSG00000271938, ENSG00000271943, ENSG00000271949, ENSG00000271980, ENSG00000271991, ENSG00000272057, ENSG00000272081, ENSG00000272086, ENSG00000272104, ENSG00000272139, ENSG00000272145, ENSG00000272146, ENSG00000272162, ENSG00000272172, ENSG00000272192, ENSG00000272195, ENSG00000272205, ENSG00000272250, ENSG00000272259, ENSG00000272269, ENSG00000272273,
ENSG00000272277, ENSG00000272282, ENSG00000272297, ENSG00000272298, ENSG00000272384, ENSG00000272389, ENSG00000272410, ENSG00000272438, ENSG00000272455, ENSG00000272459, ENSG00000272476, ENSG00000272502, ENSG00000272523, ENSG00000272524, ENSG00000272525, ENSG00000272556, ENSG00000272562, ENSG00000272617, ENSG00000272645, ENSG00000272647, ENSG00000272657, ENSG00000272662, ENSG00000272663, ENSG00000272677, ENSG00000272679,
ENSG00000272693, ENSG00000272710, ENSG00000272721, ENSG00000272724, ENSG00000272734, ENSG00000272741, ENSG00000272752, ENSG00000272762, ENSG00000272772, ENSG00000272801, ENSG00000272822, ENSG00000272853, ENSG00000272869, ENSG00000272888, ENSG00000272894, ENSG00000272896, ENSG00000272911, ENSG00000272916, ENSG00000272921, ENSG00000272931, ENSG00000272933, ENSG00000272967, ENSG00000272969, ENSG00000272980, ENSG00000272994,
ENSG00000273004, ENSG00000273007, ENSG00000273015, ENSG00000273018, ENSG00000273046, ENSG00000273047, ENSG00000273049, ENSG00000273062, ENSG00000273066, ENSG00000273084, ENSG00000273106, ENSG00000273112, ENSG00000273129, ENSG00000273137, ENSG00000273151, ENSG00000273154, ENSG00000273155, ENSG00000273167, ENSG00000273171, ENSG00000273179, ENSG00000273184, ENSG00000273189, ENSG00000273217, ENSG00000273249, ENSG00000273259,
ENSG00000273265, ENSG00000273269, ENSG00000273270, ENSG00000273272, ENSG00000273297, ENSG00000273299, ENSG00000273340, ENSG00000273341, ENSG00000273345, ENSG00000273432, ENSG00000273433, ENSG00000273472, ENSG00000273571, ENSG00000273596, ENSG00000273654, ENSG00000273674, ENSG00000273701, ENSG00000273712, ENSG00000273721, ENSG00000273724, ENSG00000273734, ENSG00000273763, ENSG00000273812, ENSG00000273961, ENSG00000274055,
ENSG00000274086, ENSG00000274197, ENSG00000274259, ENSG00000274269, ENSG00000274310, ENSG00000274322, ENSG00000274396, ENSG00000274430, ENSG00000274547, ENSG00000274605, ENSG00000274664, ENSG00000274760, ENSG00000274798, ENSG00000274823, ENSG00000274836, ENSG00000274855, ENSG00000274864, ENSG00000274922, ENSG00000274934, ENSG00000274985, ENSG00000275033, ENSG00000275103, ENSG00000275131, ENSG00000275161, ENSG00000275163,
ENSG00000275198, ENSG00000275201, ENSG00000275227, ENSG00000275294, ENSG00000275359, ENSG00000275386, ENSG00000275395, ENSG00000275406, ENSG00000275437, ENSG00000275559, ENSG00000275589, ENSG00000275630, ENSG00000275634, ENSG00000275645, ENSG00000275646, ENSG00000275674, ENSG00000275688, ENSG00000275689, ENSG00000275693, ENSG00000275733, ENSG00000275772, ENSG00000275784, ENSG00000275834, ENSG00000275944, ENSG00000275981,
ENSG00000276019, ENSG00000276067, ENSG00000276087, ENSG00000276089, ENSG00000276116, ENSG00000276141, ENSG00000276208, ENSG00000276229, ENSG00000276302, ENSG00000276418, ENSG00000276470, ENSG00000276490, ENSG00000276496, ENSG00000276528, ENSG00000276609, ENSG00000276685, ENSG00000276718, ENSG00000276771, ENSG00000276784, ENSG00000276892, ENSG00000276940, ENSG00000276958, ENSG00000276991, ENSG00000277013, ENSG00000277072,
ENSG00000277108, ENSG00000277112, ENSG00000277142, ENSG00000277269, ENSG00000277427, ENSG00000277460, ENSG00000277502, ENSG00000277511, ENSG00000277524, ENSG00000277527, ENSG00000277542, ENSG00000277544, ENSG00000277553, ENSG00000277563, ENSG00000277583, ENSG00000277599, ENSG00000277602, ENSG00000277611, ENSG00000277653, ENSG00000277694, ENSG00000277715, ENSG00000277718, ENSG00000277782, ENSG00000277809, ENSG00000277828,
ENSG00000277830, ENSG00000277831, ENSG00000277922, ENSG00000278009, ENSG00000278013, ENSG00000278029, ENSG00000278039, ENSG00000278050, ENSG00000278077, ENSG00000278144, ENSG00000278234, ENSG00000278292, ENSG00000278334, ENSG00000278388, ENSG00000278400, ENSG00000278404, ENSG00000278498, ENSG00000278513, ENSG00000278572, ENSG00000278822, ENSG00000278830, ENSG00000278893, ENSG00000278915, ENSG00000278922, ENSG00000278951,
ENSG00000278952, ENSG00000278953, ENSG00000278962, ENSG00000278963, ENSG00000278965, ENSG00000278966, ENSG00000278973, ENSG00000278990, ENSG00000278998, ENSG00000278999, ENSG00000279005, ENSG00000279021, ENSG00000279022, ENSG00000279029, ENSG00000279035, ENSG00000279040, ENSG00000279044, ENSG00000279048, ENSG00000279049, ENSG00000279063, ENSG00000279069, ENSG00000279075, ENSG00000279082, ENSG00000279084, ENSG00000279086,
ENSG00000279087, ENSG00000279095, ENSG00000279109, ENSG00000279114, ENSG00000279117, ENSG00000279122, ENSG00000279133, ENSG00000279137, ENSG00000279140, ENSG00000279164, ENSG00000279173, ENSG00000279174, ENSG00000279212, ENSG00000279221, ENSG00000279227, ENSG00000279233, ENSG00000279235, ENSG00000279253, ENSG00000279255, ENSG00000279257, ENSG00000279259, ENSG00000279264, ENSG00000279268, ENSG00000279283, ENSG00000279286,
ENSG00000279294, ENSG00000279300, ENSG00000279302, ENSG00000279306, ENSG00000279320, ENSG00000279322, ENSG00000279329, ENSG00000279340, ENSG00000279343, ENSG00000279362, ENSG00000279363, ENSG00000279393, ENSG00000279396, ENSG00000279397, ENSG00000279407, ENSG00000279409, ENSG00000279422, ENSG00000279423, ENSG00000279428, ENSG00000279430, ENSG00000279431, ENSG00000279446, ENSG00000279450, ENSG00000279472, ENSG00000279478,
ENSG00000279488, ENSG00000279491, ENSG00000279507, ENSG00000279520, ENSG00000279539, ENSG00000279567, ENSG00000279581, ENSG00000279584, ENSG00000279590, ENSG00000279591, ENSG00000279592, ENSG00000279602, ENSG00000279605, ENSG00000279609, ENSG00000279611, ENSG00000279613, ENSG00000279619, ENSG00000279629, ENSG00000279650, ENSG00000279672, ENSG00000279673, ENSG00000279681, ENSG00000279686, ENSG00000279689, ENSG00000279691,
ENSG00000279692, ENSG00000279695, ENSG00000279698, ENSG00000279699, ENSG00000279704, ENSG00000279708, ENSG00000279719, ENSG00000279742, ENSG00000279744, ENSG00000279752, ENSG00000279753, ENSG00000279757, ENSG00000279764, ENSG00000279775, ENSG00000279789, ENSG00000279794, ENSG00000279798, ENSG00000279799, ENSG00000279806, ENSG00000279809, ENSG00000279821, ENSG00000279827, ENSG00000279840, ENSG00000279850, ENSG00000279852,
ENSG00000279859, ENSG00000279865, ENSG00000279879, ENSG00000279883, ENSG00000279884, ENSG00000279886, ENSG00000279900, ENSG00000279901, ENSG00000279908, ENSG00000279909, ENSG00000279925, ENSG00000279930, ENSG00000279939, ENSG00000279962, ENSG00000279964, ENSG00000279982, ENSG00000279988, ENSG00000279993, ENSG00000280017, ENSG00000280020, ENSG00000280022, ENSG00000280028, ENSG00000280032, ENSG00000280035, ENSG00000280040,
ENSG00000280042, ENSG00000280046, ENSG00000280050, ENSG00000280057, ENSG00000280064, ENSG00000280104, ENSG00000280122, ENSG00000280127, ENSG00000280129, ENSG00000280130, ENSG00000280137, ENSG00000280138, ENSG00000280151, ENSG00000280152, ENSG00000280155, ENSG00000280157, ENSG00000280160, ENSG00000280161, ENSG00000280166, ENSG00000280171, ENSG00000280177, ENSG00000280178, ENSG00000280186, ENSG00000280187, ENSG00000280193,
ENSG00000280198, ENSG00000280201, ENSG00000280211, ENSG00000280217, ENSG00000280233, ENSG00000280239, ENSG00000280247, ENSG00000280248, ENSG00000280252, ENSG00000280265, ENSG00000280277, ENSG00000280302, ENSG00000280303, ENSG00000280311, ENSG00000280319, ENSG00000280326, ENSG00000280331, ENSG00000280351, ENSG00000280357, ENSG00000280362, ENSG00000280367, ENSG00000280392, ENSG00000280400, ENSG00000280416, ENSG00000280417,
ENSG00000280419, ENSG00000280420, ENSG00000280426, ENSG00000280429, ENSG00000280440, ENSG00000280444, ENSG00000280447, ENSG00000280530, ENSG00000280537, ENSG00000280560, ENSG00000280571, ENSG00000280603, ENSG00000280607, ENSG00000280649, ENSG00000280671, ENSG00000280717, ENSG00000280734, ENSG00000280778, ENSG00000280850, ENSG00000280852, ENSG00000280890, ENSG00000280893, ENSG00000280904, ENSG00000280916, ENSG00000280958,
ENSG00000280987, ENSG00000281010, ENSG00000281126, ENSG00000281162, ENSG00000281311, ENSG00000281348, ENSG00000281490, ENSG00000281501, ENSG00000281641, ENSG00000281769, ENSG00000281808, ENSG00000281855, ENSG00000281938, ENSG00000282199, ENSG00000282206, ENSG00000282278, ENSG00000282381, ENSG00000282527, ENSG00000282682, ENSG00000282718, ENSG00000282804, ENSG00000282827, ENSG00000282836, ENSG00000282840, ENSG00000282842,
ENSG00000282885, ENSG00000282890, ENSG00000282950, ENSG00000282988, ENSG00000282996, ENSG00000283000, ENSG00000283023, ENSG00000283138, ENSG00000283142, ENSG00000283151, ENSG00000283155, ENSG00000283156, ENSG00000283189, ENSG00000283196, ENSG00000283201, ENSG00000283208, ENSG00000283219, ENSG00000283224, ENSG00000283233, ENSG00000283234, ENSG00000283245, ENSG00000283253, ENSG00000283263, ENSG00000283265, ENSG00000283269,
ENSG00000283299, ENSG00000283321, ENSG00000283332, ENSG00000283352, ENSG00000283382, ENSG00000283396, ENSG00000283403, ENSG00000283411, ENSG00000283445, ENSG00000283485, ENSG00000283495, ENSG00000283511, ENSG00000283515, ENSG00000283528, ENSG00000283549, ENSG00000283563, ENSG00000283580, ENSG00000283590, ENSG00000283619, ENSG00000283627, ENSG00000283635, ENSG00000283663, ENSG00000283679, ENTHD1, ENTPD1,
ENTPD1-AS1, ENTPD2, ENTPD3, ENTPD3-AS1, ENTPD4, ENTPD5, ENTPD6, ENTPD7, ENTPD8, ENTR1, ENTREP1, ENTREP3, ENY2, EOGT, EOLA1, EOLA1-DT, EOLA2, EOLA2-DT, EOMES, EP300, EP300-AS1, EP400, EP400P1, EPAS1, EPB41,
EPB41L1, EPB41L2, EPB41L3, EPB41L4A, EPB41L4B, EPB41L5, EPC1, EPC1-AS1, EPC2, EPCAM, EPCIP-AS1, EPDR1, EPG5, EPHA1, EPHA1-AS1, EPHA10, EPHA2, EPHA4, EPHA7, EPHB1, EPHB2, EPHB3, EPHB4, EPHB6, EPHX1,
EPHX2, EPHX4, EPIC1, EPM2A, EPM2A-DT, EPM2AIP1, EPN1, EPN2, EPN2-AS1, EPN3, EPO, EPOR, EPPIN, EPPK1, EPRS1, EPS15, EPS15-AS1, EPS15L1, EPS8, EPS8L1, EPS8L2, EPS8L3, EPSTI1, EPX, ERAL1,
ERAP1, ERAP2, ERBB2, ERBB3, ERBB4, ERBIN, ERC1, ERC2, ERC2-IT1, ERCC1, ERCC2, ERCC3, ERCC4, ERCC5, ERCC6, ERCC6L, ERCC6L2, ERCC6L2-AS1, ERCC8, EREG, ERF, ERFE, ERFL, ERG28, ERGIC1,
ERGIC2, ERGIC3, ERH, ERI1, ERI2, ERI3, ERICH1, ERICH4, ERICH6, ERICH6-AS1, ERLEC1, ERLIN1, ERLIN2, ERLN, ERMAP, ERMARD, ERMN, ERMP1, ERN1, ERN2, ERO1A, ERO1B, ERP27, ERP29, ERP44,
ERRFI1, ERV3-1, ERVE-5, ERVK3-1, ERVMER34-1, ERVW-1, ESAM, ESAM-AS1, ESCO1, ESCO2, ESD, ESF1, ESPL1, ESPN, ESPNL, ESR1, ESR2, ESRP1, ESRP2, ESRRA, ESRRB, ESRRG, ESS2, ESYT1, ESYT2,
ESYT3, ETAA1, ETF1, ETFA, ETFB, ETFBKMT, ETFDH, ETFRF1, ETHE1, ETNK1, ETNK1-DT, ETNK2, ETNPPL, ETS1, ETS2, ETV1, ETV2, ETV3, ETV4, ETV5, ETV6, ETV7, EVA1A, EVA1A-AS, EVA1B,
EVA1C, EVA1CP5, EVC, EVC2, EVI5, EVI5L, EVL, EVPL, EVPLL, EWSAT1, EWSR1, EXD1, EXD2, EXD3, EXO1, EXO5, EXOC1, EXOC2, EXOC3, EXOC3L1, EXOC3L4, EXOC4, EXOC5, EXOC6, EXOC6B,
EXOC7, EXOC8, EXOG, EXOSC1, EXOSC10, EXOSC2, EXOSC3, EXOSC4, EXOSC5, EXOSC6, EXOSC7, EXOSC8, EXOSC8P1, EXOSC9, EXPH5, EXT1, EXT2, EXTL1, EXTL2, EXTL3, EXTL3-AS1, EYA1, EYA2, EYA3, EYS,
EZH2, EZR, EZR-AS1, F10, F11, F11-AS1, F11R, F12, F13B, F2, F2R, F2RL1, F3, F5, F7, F8, F8A1, F9, FA2H, FAABTP, FAAH, FAAH2, FAAP100, FAAP20, FAAP24,
FABP1, FABP3, FABP5, FABP5P3, FABP6, FADD, FADS1, FADS2, FADS3, FADS6, FAF1, FAF2, FAH, FAHD1, FAHD2A, FAIM, FALEC, FAM107A, FAM107B, FAM110A, FAM110C, FAM110D, FAM111A, FAM111A-DT, FAM111B,
FAM114A1, FAM114A2, FAM117A, FAM117B, FAM120A, FAM120AOS, FAM120B, FAM120C, FAM131A, FAM131B-AS2, FAM131C, FAM133B, FAM135A, FAM135A-AS1, FAM135B, FAM13A, FAM13B, FAM13C, FAM149A, FAM149B1, FAM149DP, FAM151A, FAM151B, FAM151B-DT, FAM156A,
FAM157A, FAM161B, FAM162A, FAM163A, FAM167A, FAM167A-AS1, FAM168A, FAM168B, FAM169A, FAM170A, FAM171A1, FAM171A2, FAM171B, FAM174A, FAM174A-DT, FAM174B, FAM174C, FAM177B, FAM178B, FAM181B, FAM184A, FAM185A, FAM186A, FAM187A, FAM187B2P,
FAM193A, FAM193B, FAM199X, FAM204A, FAM204CP, FAM20A, FAM20B, FAM20C, FAM216A, FAM217B, FAM218A, FAM219A, FAM219B, FAM21EP, FAM220A, FAM221A, FAM221B, FAM222A, FAM222A-AS1, FAM222B, FAM225A, FAM227A, FAM227B, FAM228B, FAM229A,
FAM229B, FAM230J, FAM234A, FAM234B, FAM240A, FAM241A, FAM241B, FAM247B, FAM24B, FAM25A, FAM32A, FAM3A, FAM3B, FAM3C, FAM3D, FAM3D-AS1, FAM43A, FAM43B, FAM47E, FAM47E-STBD1, FAM50A, FAM50B, FAM53A, FAM53B, FAM76A,
FAM76B, FAM78B, FAM81A, FAM86B1, FAM86B3P, FAM86C1P, FAM86C2P, FAM86DP, FAM86EP, FAM86FP, FAM86GP, FAM86HP, FAM86JP, FAM86KP, FAM86MP, FAM87A, FAM89B, FAM8A1, FAM90A1, FAM91A1, FAM99A, FAM9B, FAN1, FANCA, FANCB,
FANCD2, FANCE, FANCG, FANCI, FANCL, FANCM, FANK1, FANK1-AS1, FAR1, FAR2, FAR2-AS1, FAR2P3, FARP1, FARP2, FARS2, FARS2-AS1, FARSA, FARSB, FAS, FASLG, FASN, FASTK, FASTKD1, FASTKD2, FASTKD3,
FASTKD4, FASTKD5, FAT1, FAT4, FAU, FAUP4, FAXDC2, FBF1, FBH1, FBL, FBLIM1, FBLL1, FBLN1, FBLN5, FBLN7, FBN2, FBN3, FBP1, FBRS, FBRSL1, FBXL12, FBXL13, FBXL14, FBXL15, FBXL16,
FBXL17, FBXL18, FBXL19, FBXL19-AS1, FBXL2, FBXL20, FBXL22, FBXL3, FBXL4, FBXL5, FBXL6, FBXL7, FBXL8, FBXL9P, FBXO11, FBXO15, FBXO16, FBXO17, FBXO2, FBXO21, FBXO22, FBXO24, FBXO25, FBXO27, FBXO28,
FBXO3, FBXO30, FBXO31, FBXO32, FBXO33, FBXO34, FBXO34-AS1, FBXO36, FBXO38, FBXO4, FBXO41, FBXO42, FBXO43, FBXO44, FBXO45, FBXO46, FBXO47, FBXO48, FBXO5, FBXO6, FBXO7, FBXO8, FBXO9, FBXW10B, FBXW11,
FBXW2, FBXW4, FBXW5, FBXW7, FBXW8, FBXW9, FCAMR, FCF1, FCGR2A, FCGRT, FCHO1, FCHO2, FCHSD1, FCHSD2, FCMR, FCRL2, FCRL5, FCRLA, FCSK, FDFT1, FDPS, FDPSP4, FDX1, FDX2, FDXACB1,
FDXR, FECH, FEM1A, FEM1B, FEM1C, FEN1, FENDRR, FER, FER1L4, FER1L6, FER1L6-AS1, FER1L6-AS2, FERMT1, FERMT2, FERMT3, FERRY3, FES, FETUB, FEZ2, FEZF1, FEZF1-AS1, FFAR2, FFAR4, FGA, FGB,
FGD2, FGD3, FGD4, FGD5, FGD5-AS1, FGD6, FGF1, FGF10, FGF11, FGF12-AS1, FGF12-AS2, FGF14, FGF14-AS2, FGF14-IT1, FGF18, FGF19, FGF20, FGF21, FGF22, FGF4, FGF5, FGF7, FGF8, FGF9, FGFBP3,
FGFR1, FGFR1OP2, FGFR2, FGFR3, FGFR4, FGFRL1, FGG, FGGY, FGL1, FGR, FH, FHAD1, FHDC1, FHIP1A, FHIP1A-DT, FHIP1B, FHIP2A, FHIP2B, FHIT, FHL1, FHL1P1, FHL2, FHL3, FHOD1, FHOD3,
FIBCD1, FIBIN, FIBP, FICD, FIG4, FIGN, FIGNL1, FIGNL2-DT, FILIP1, FILIP1L, FIP1L1, FIRRE, FIRRM, FIS1, FITM1, FITM2, FIZ1, FJX1, FKBP10, FKBP11, FKBP14, FKBP15, FKBP1A, FKBP1B, FKBP2,
FKBP3, FKBP4, FKBP5, FKBP7, FKBP8, FKBP9, FKBP9P1, FKBPL, FKRP, FKTN, FKTN-AS1, FLACC1, FLAD1, FLCN, FLG-AS1, FLII, FLJ13224, FLJ30679, FLJ33534, FLJ38576, FLJ40194, FLJ42393, FLNA, FLNB, FLNB-AS1,
FLNC, FLNC-AS1, FLOT1, FLOT2, FLRT3, FLT1, FLT3LG, FLT4, FLVCR1, FLVCR1-DT, FLVCR2, FLVCR2-AS1, FLYWCH1, FLYWCH2, FMC1, FMC1-LUC7L2, FMN1, FMN2, FMNL1, FMNL1-AS1, FMNL2, FMNL3, FMO1, FMO2, FMO4,
FMO5, FMO9P, FMOD, FMR1, FMR1-AS1, FN1, FN3K, FN3KRP, FNBP1, FNBP1L, FNBP4, FNDC1, FNDC10, FNDC11, FNDC3A, FNDC3B, FNDC7, FNIP1, FNIP2, FNTA, FNTB, FO704657.1, FOCAD, FOCAD-AS1, FOLH1,
FOLR1, FOLR1-AS1, FOLR3, FOS, FOSB, FOSL1, FOSL2, FOSL2-AS1, FOXA1, FOXA2, FOXA3, FOXB1, FOXC1, FOXC2, FOXD1, FOXD3-AS1, FOXF1, FOXG1, FOXJ1, FOXJ2, FOXJ3, FOXK1, FOXK2, FOXL1, FOXL2NB,
FOXM1, FOXN2, FOXN3, FOXN3-AS1, FOXO1, FOXO3, FOXO4, FOXP1, FOXP2, FOXP3, FOXP4, FOXP4-AS1, FOXQ1, FOXRED1, FOXRED2, FP325332.1, FPGS, FPR1, FRA10AC1, FRAS1, FRAT1, FRAT2, FREM1, FREM2, FRG1,
FRG1-DT, FRG1BP, FRG1CP, FRG1HP, FRG1JP, FRK, FRMD1, FRMD3, FRMD3-AS1, FRMD4A, FRMD4B, FRMD5, FRMD6, FRMD6-AS1, FRMD8, FRMPD1, FRMPD2, FRRS1, FRS2, FRS3, FRY, FRYL, FRZB, FSAF1, FSBP,
FSCN1, FSCN2, FSCN3, FSD1, FSD1L, FSIP1, FSIP2, FST, FSTL3, FSTL4, FSTL5, FTCD, FTCD-AS1, FTCDNL1, FTH1, FTH1P22, FTH1P9, FTL, FTO, FTSJ1, FTSJ3, FTX, FUBP1, FUBP3, FUCA1,
FUCA2, FUNDC1, FUNDC2, FUOM, FURIN, FUS, FUT1, FUT2, FUT3, FUT4, FUT5, FUT6, FUT8, FUZ, FXN, FXR1, FXR2, FXYD1, FXYD2, FXYD3, FXYD4, FXYD5, FXYD6, FXYD6-AS1, FXYD7,
FYCO1, FYN, FYRD1, FYTTD1, FZD1, FZD10, FZD10-AS1, FZD2, FZD3, FZD4, FZD4-DT, FZD5, FZD6, FZD7, FZD8, FZR1, G0S2, G2E3, G3BP1, G3BP2, G6PC1, G6PC2, G6PC3, G6PD, GAA,
GAB1, GAB2, GABARAP, GABARAPL1, GABARAPL2, GABBR1, GABBR2, GABPA, GABPB1, GABPB2, GABRA2, GABRB3, GABRE, GACAT3, GAD1, GADD45A, GADD45B, GADD45G, GADD45GIP1, GAK, GAL, GAL3ST1, GAL3ST3, GAL3ST4, GALC,
GALE, GALK1, GALK2, GALM, GALNS, GALNT1, GALNT10, GALNT11, GALNT12, GALNT13, GALNT14, GALNT16, GALNT17, GALNT18, GALNT2, GALNT3, GALNT4, GALNT5, GALNT6, GALNT7, GALNT9, GALP, GALT, GAMT, GAN,
GANAB, GANC, GAPDH, GAPDHP50, GAPVD1, GAR1, GAR1-DT, GAREM1, GAREM2, GARIN1B, GARIN3, GARIN4, GARIN5A, GARNL3, GARRE1, GARS1, GART, GAS1, GAS1RR, GAS2, GAS2L1, GAS2L3, GAS5, GAS6, GAS6-DT,
GAS7, GASK1A, GASK1B, GASK1B-AS1, GAST, GATA2, GATA3, GATA3-AS1, GATA4, GATA6, GATA6-AS1, GATAD1, GATAD2A, GATAD2B, GATB, GATC, GATD1, GATD1-DT, GATM, GAU1, GBA1, GBA1LP, GBA2, GBA3, GBE1,
GBF1, GBGT1, GBP1, GBP1P1, GBP2, GBP3, GBP4, GBP5, GBP7, GBX1, GBX2, GC, GCA, GCAT, GCAWKR, GCC1, GCC2, GCC2-AS1, GCDH, GCFC2, GCGR, GCH1, GCHFR, GCK, GCKR,
GCLC, GCLM, GCM1, GCN1, GCNT1, GCNT2, GCNT2P1, GCNT3, GCNT7, GCOM1, GCSH, GDA, GDAP1, GDAP2, GDE1, GDF11, GDF15, GDF3, GDF5, GDF7, GDF9, GDI1, GDI2, GDNF, GDPD1,
GDPD2, GDPD3, GDPD5, GDPGP1, GEM, GEMIN2, GEMIN4, GEMIN5, GEMIN6, GEMIN7, GEMIN8, GEN1, GET1, GET3, GET4, GFAP, GFER, GFI1, GFI1B, GFM1, GFM2, GFOD1, GFOD2, GFOD3P, GFPT1
